Gene set: Leukemia (part 3 of 3)
Species: Homo sapiens
Database: Harmonizome dataset DISEASES Text-mining Gene-Disease Association Evidence Scores 2025
Description: A cancer that affects the blood or bone marrow characterized by an abnormal proliferation of blood cells.. A progressive, malignant disease of the blood-forming organs, characterized by distorted proliferation and development of leukocytes and their precursors in the blood and bone marrow. Leukemias were originally termed acute or chronic based on life expectancy but now are classified according to cellular maturity. Acute leukemias consist of predominately immature cells; chronic leukemias are composed of more mature cells. (From The Merck Manual, 2006)|A malignant (clonal) hematologic disorder, involving hematopoietic stem cells and characterized by the presence of primitive or atypical myeloid or lymphoid cells in the bone marrow and the blood. Leukemias are classified as acute or chronic based on the degree of cellular differentiation and the predominant cell type present. Leukemia is usually associated with anemia, fever, hemorrhagic episodes, and splenomegaly. Common leukemias include acute myeloid leukemia, chronic myelogenous leukemia, acute lymphoblastic or precursor lymphoblastic leukemia, and chronic lymphocytic leukemia. Treatment is vital to patient survival; untreated, the natural course of acute leukemias is normally measured in weeks or months, while that of chronic leukemias is more often measured in months or years. (Experimental Factor Ontology, EFO_0000565)
Set type: disease
Association: gene-disease associations from automated text-mining of biomedical literature
Measurement: association by text-mining

Genes, continued:
RSF1, DSC3, GH2, ENC1, ERC1, INSIG1, CDH4, FGF21, MAGI2, TFF3, POU4F1, PROK2, NGDN, CLCN3, TAOK1, SRPRA, CALM1, RFC2, RNASEH2B, HMGCS2, COL11A1, CELSR1, ABCC6, AIFM1, RLIM,
ATP5F1A, GCNT2, LYPD1, DAAM1, SH2D3C, GRIN2A, SFTPC, HBA1, TUBB4B, NEXN, TNPO1, EPB41L3, MARK3, OAZ1, CLIC4, C5AR2, UPF3A, P4HTM, FBXO4, BLZF1, NEO1, DNAL1, RAB31, TPSAB1, PLCD1,
OCA2, SOD3, KLF8, BAIAP2, SART1, ELOVL5, ST6GALNAC5, SERPINA9, HYOU1, SLIT1, PPP1R10, FBXL3, PIP4K2B, HEMGN, CABIN1, LRG1, KCNJ6, CARD10, CRTC2, PPT1, HSPB8, EIF4E3, TNIP1, IER2, HEATR6,
RAET1L, CSDE1, YBX3, EPHA8, RPS28, C1GALT1C1, MED14, PPM1G, OSBP2, PPAN-P2RY11, RFC3, MOAP1, TAF1L, CASZ1, DYNLT1, HVCN1, TWNK, DST, MPG, TSC22D1, HADHB, NANOS3, FOXK2, NNAT, GPS2,
CNOT4, CKAP5, ARIH1, ATOX1, CHD6, PRDM12, FOXN2, TESC, PPID, TSHR, RPS6KA4, NUP50, TUBA3E, TPTE, SEMA3F, CREB3L1, RASA3, RBCK1, DIDO1, TCN2, G3BP2, UQCRFS1, LILRA4, CFD, UPP1,
SFMBT2, CACNA1C, CPNE3, LNX1, RCBTB2, SEMA3C, TCF20, LINC02983, SSX4, JAM3, STRN, CREB3L2, PRPF19, TCP1, SLC5A8, DLC1, KARS1, CPEB2, DLEC1, SLC13A5, ALDH1L1, BAG2, PEAK1, TUBAL3, VAMP3,
LITAF, PSMC4, P2RY6, L3MBTL2, WDHD1, TAGLN2, ACACB, SETD5, FOXL2, PHRF1, HDC, RRAGA, SAT1, HNRNPAB, CDH15, GRIK5, TPH1, GPR55, CIDEB, GPR84, NKAP, MASP2, LPCAT1, GLDC, LAIR2,
CDK11B, KCNMA1, MCOLN1, ZDHHC4, SPTAN1, GIPC1, SLC49A4, NEFL, FABP3, SLC10A1, RAB6A, P2RY13, CLPX, GSKIP, SSX4B, GNAI2, TRIP11, FCRL3, TFG, SESN3, GSTM4, VANGL2, ZRANB3, RPS8, ZMYM1,
ST6GALNAC4, MGA, SGMS1, RNF6, AP2M1, SHQ1, SEPTIN14, CLPB, ZBTB1, PCDH9, KCNRG, NCBP2, ENAH, ORC1, ST3GAL5, GCNT1, CYSLTR2, NSUN6, TRIM16, POLR2M, NKX6-3, EMP3, AASDH, ECM1, WASF3,
DOCK4, TNK1, CYB5A, WDR18, EPS15L1, TUBA8, MMP15, EYA2, IGFBP6, RBM6, ZFYVE9, PPME1, PDXK, GTF2H1, BAHCC1, TICAM1, MACC1, EIF4G3, ADAMTS4, KIFC1, CASR, LIMD1, NXT1, MED15, MPRIP,
RAB32, KPNA3, CES2, CENPC, EFNB3, TENT2, TCOF1, RTKN, DOCK5, CAMK2B, ALAD, IDH3B, DCLRE1A, SLC15A1, CPNE8, GPR161, RPS11, STRN3, TAF10, PIMREG, CKAP4, PTGIS, NOS1, AMPH, NOCT,
ZC3H12D, PTPN21, MKRN1, RBSN, USP30, NOVA1, LARS1, MLXIPL, ROR2, TRIM26, CTNND2, XPOT, DHRS3, GABBR2, RPS15A, ZBTB14, CIAPIN1, RAD54B, TUSC2, APLN, AKAP5, MYEOV, TAF7, TPD52, ACOXL,
NLRP6, RHOJ, BRCC3, RABEP1, ALDH1B1, HNRNPR, CDK20, TGM7, SLC22A5, KIF15, RXRG, CLDN3, NYNRIN, PATJ, WDR11, ARPP19, ME2, TNRC18, LPO, CPT1B, BOP1, SIVA1, NSG2, MAP2, PCDH17,
XAB2, BRWD1, SLC7A8, TAF1B, RNPC3, TRPC3, LTV1, PTF1A, PTGDS, NKD2, PPRC1, PTAFR, CCDC88A, PPP2R5B, CSN3, SEMA4A, GP1BB, UNC93B1, IGSF11, SMG6, INPP5J, DPPA4, NEU2, ATG2A, DDX18,
FOXF2, ANAPC1, ZFHX4, BCAS3, PKN2, ACSL5, SEC62, CYTH1, IFI35, LRP8, PODXL2, CLK3, IPO9, CTDSP1, DSPP, TLX2, GC, SNRPD2, FUT2, FUT6, MYCT1, RUNDC3B, SOHLH2, PEF1, MUC5B,
DYNC1I2, APOC2, CTNNA2, ICAM4, PARP10, SLC9C1, TM4SF1, CLIP1, SLC2A6, ELOVL2, MOK, PCYT1A, DHRS2, STX4, HMGN5, ACVRL1, CSRP2, FOXL1, RPS16, DLX1, CIC, PTP4A1, CCN5, AHRR, DND1,
TSPAN18, PSMA3, PAQR3, CBLC, FOXA3, ZFP1, PABPC4, ADD2, OPA1, ATP7B, DISC1, OTX1, HSPH1, TRIP10, RMI2, ZWINT, DLG1, TMPRSS15, P2RY1, KCNG1, DEPDC1, ATP5MG, TUT1, LDOC1, CNOT2,
COMMD1, RIOX2, DMRT1, PPP1R14A, FRAT2, NKD1, EIF1AX, SHB, FBXW4, GUCY2C, RBPMS, DIAPH3, MT1F, AQP1, MCM2, SORL1, FRYL, PDP1, TMEM37, ITSN2, STAB2, DOHH, MASTL, SLC39A6, ATP1B1,
PRICKLE1, JADE1, RTL3, SHPK, MSH5, SF3B5, NAT2, NPTXR, DLX3, MAGOH, ZNF215, MAFF, TREML2, KYNU, GFPT2, POLA2, MSMB, APOBEC2, AGR2, SOX18, TNFRSF19, PDHB, CH25H, FOXH1, MCRS1,
CENPM, CSH1, FGF23, LTBP1, VPS72, GSTA2, BTNL2, SMYD5, SHKBP1, ATG9B, SH3BP2, RIOX1, ZNF750, HHAT, MATN3, PPEF1, GEMIN4, C1QB, MPEG1, SLC6A4, AGK, SAMSN1, RCE1, TAF4, SPECC1,
FMN2, ELAVL4, GSE1, ZNF112, SLC7A6, FCN1, UFM1, RASGRF2, SLC22A6, SGTA, SCN5A, TRPC5, PSMB7, P2RY11, SLC27A2, MIXL1, RNF169, CISD1, PGM3, DPPA2, C9orf72, DSG2, PSMC2, ROBO4, C5,
UNC119, C1GALT1, PI4KB, TMOD1, PHACTR1, CLEC4A, EFTUD2, DLD, NPHS1, EVX1, VANGL1, COL5A2, PTPN9, ANKH, PRPF40A, KIF2A, LIMA1, SLC26A3, RC3H1, TUT7, ITGAD, SULT1E1, ERCC6L, NMUR1, ZDHHC9,
ZFYVE1, CCDC169-SOHLH2, SIGLEC11, NUP93, PYGM, NT5C, ABCC8, PPP2R5D, LIN9, NRCAM, COL17A1, DSC2, MYBPH, DPYSL2, CENPB, C1QC, CERT1, EZHIP, TPTEP2-CSNK1E, ATXN3L, NDE1, PRSS2, B4GALT5, SMG5, SMG7,
SON, PTPRR, ERRFI1, PLCB4, FOXJ2, NODAL, NSUN4, MAP4K2, GNG12, CBY1, CD2BP2, ELSPBP1, ADRB1, BTG1, EPHA10, ENTPD3, REC8, PADI2, NKX2-4, TRMT6, PGRMC1, DOK4, GNMT, LUC7L, BRWD3,
ARL6IP5, MYO10, HEATR3, ADAMTS5, LGALS3BP, MED23, DBT, MEOX2, P2RX6, P2RY14, BATF2, SNRPA1, CDH6, ACER1, RIDA, MARCHF1, UNC5B, CNR1, PRPH2, PLS3, ZNF268, PPP1R1B, PSMD10, EIF5AL1, RPL7,
PRSS57, MSH4, EBNA1BP2, SLC39A8, ASPN, DNAJC3, ZIC3, PGA5, NADK, LRATD2, COL6A1, ENTPD8, ZP3, EIF4EBP2, FBXO8, MVK, SLC22A17, SPTA1, GPR65, ITGB6, CHD9, TRPV5, DOCK6, PDLIM1, GUK1,
AIMP2, NEBL, FOXE1, APBB1IP, TOMM40, LIMS1, TRPM4, MUSK, ELAVL2, SPDYA, TOX3, NOM1, CAPZA1, RPL37A, TRIM56, PCF11, CPOX, TFCP2L1, ZC3H15, STC2, NISCH, TUBB6, MRC2, GOT1, ENO3,
RBM23, PLXNC1, SKAP2, FLCN, ZNF318, STAP2, DAPP1, TXNDC5, MVD, CRTC3, CENPX, COPS6, ONECUT1, EIF4ENIF1, PLA2G10, BACH1, PTGER2, CNN3, PSMB4, PCIF1, F13A1, PAX1, HIP1R, PAXX, TSR2,
NOX3, PSMA1, PLEKHO1, RPS13, VASH1, PRKAR2B, OTULIN, SERPINA4, ERAP2, RPLP2, POU2F3, TMOD4, P2RX4, CYP7A1, IDUA, FMNL2, SNRPB, BUD23, SGF29, CAB39, NTF4, MT1A, GIT1, CNOT6L, TUSC3,
CTDP1, CRIM1, ARPC1B, SIX4, GDF9, ECPAS, PHLDA3, CAV2, HSD3B1, STAR, RNPEP, KCNA5, PPA2, DCAF8, GRK6, PLA2R1, AKR1A1, DSCAM, GTPBP1, SPNS2, UFD1, AQP5, UBQLN1, SLC8A1, PNLDC1,
LGR6, SLC16A7, DPF1, TMEM11, ATAD2B, DPP7, HRNR, CLDN11, H4C4, LSM4, ANKRD1, SNAI3, SFMBT1, FSBP, INSRR, HSPA4L, PYGO2, TSPYL5, CLIC6, RORB, USP33, TFDP2, SYMPK, POLE2, IL23A,
SDC3, HMGN3, GNAO1, IL22RA1, LHCGR, ENY2, WNT9B, GABBR1, SLC47A2, HOXD1, DDX60, MMD, MT1X, SCAP, FBXW8, EDEM1, ADAMTS3, HSPB6, SRGAP3, NRDC, ADA2, LGALS12, ACSBG1, SCUBE2, ANP32E,
EMX2, PARL, RARRES2, CEP57, DNAJC1, TRIO, ITGA7, ADIPOR2, APOC3, STK10, TOB2, OPN1SW, ZNF185, WIPI2, PDE1C, HMGB4, SERINC5, HBP1, BANK1, ALOX15B, FBXW2, FBXO3, ZNF711, CYFIP2, PSAP,
TFEC, RFXANK, RNF144B, APEH, DCC, NMT1, SECISBP2L, ABCA13, TBXAS1, SBF1, SLC25A3, CXCL17, RPS7, CITED1, STOM, DNAJB6, TPO, PMCH, CDK18, IVL, RIT1, PRDM6, CMKLR1, CALM2, TCERG1,
NUP155, RFC5, SYN1, PDCD2, PSTPIP1, DZIP3, VLDLR, ATP1A4, PCDH7, RTCB, VSX2, GPM6A, COMMD3, CPEB3, C4BPA, MAP4K3, SLC44A1, PABPC3, ESRP2, OIP5, AP2B1, KISS1, SCGB1A1, NDUFS1, MTREX,
H2BC8, MZB1, RASA4, ISYNA1, EDN2, LPAR6, OMA1, MYO1B, BMP5, FBXO9, ABCF1, ACVR1C, LAMTOR1, HOXA1, FSHR, ASAP1, SLA2, MCPH1, CNTN5, SHPRH, SEPTIN3, TP53I3, FASTK, ATAT1, GSTO2,
AHSG, XPO7, DRAM2, LAMC1, DHCR24, SEPTIN1, PRAG1, NGLY1, FGB, BAMBI, WNK2, TAOK2, SNX27, FAM133A, H1-10, TSPYL2, FCRL1, KLK6, MAN2A1, PRSS58, EEF1B2, ZNF207, OBSCN, TRIM3, MCM8,
USP32, RBM3, SOX21, OSCP1, DHX29, PDP2, STRA6, MTUS1, RPIA, KHK, ATP1A1, TNIP2, LSM1, NFE2L3, GGT5, NPC1, SNRPD1, LSAMP, SLC7A7, PDE9A, PSME2, ZNF687, CPEB4, DERL2, CA3,
HEATR1, PNPT1, STK17A, CALB1, PHC2, NUP133, IDH3G, GRIA2, A2ML1, XKR3, NEIL3, HK3, NFS1, GYS1, AKR1C4, COL6A3, RPL14, USP48, CAVIN2, ARTN, MPC1, EXT2, KRT10, TIMP4, SPAG5,
LIPT1, TBR1, HYAL2, HNF4G, ELOA, GBX2, NSUN7, EFEMP1, XPO6, SMC1B, SIRPB1, PLEKHA2, MARK1, ALDH3A2, PDHX, DOCK11, SEMA7A, EXOC2, COL10A1, MYOF, GINS4, HIVEP3, MAPKAPK5, GATAD2B, MICU1,
TRAF7, ACOT7, NMI, PMEPA1, MFNG, POLR1B, PSMC5, CYB5R3, PTPRE, ALKBH8, NDUFB8, MCOLN2, RRAGB, CHRD, WARS1, TGFB1I1, KRT15, SPTB, SNF8, BMP3, CBLB, HNRNPCL1, RPL36AL, TTI1, CERS2,
SLCO2B1, SUCNR1, MIEF2, PRPF6, SPIN1, CNN1, SLC6A7, SRGAP2, NOB1, SLC1A2, IRGM, LLGL1, SLC39A14, PTPN18, LAMB1, DDI2, CTSE, SEL1L, TADA3, NOP14, AMOTL1, TSPAN33, BCAS4, CRIP2, KCNJ2,
AFAP1, JUNB, TRAP1, RNF11, APCS, ADGRL2, MARK4, NKX6-2, DCXR, UBE4A, DGAT2, RIOK3, MMP28, RPL34, HOXC12, GIPC2, CT45A1, BAIAP2L1, SYN2, B4GALT2, TRIM23, ACAT1, DCUN1D1, WDR33, AHCYL1,
LTB4R2, DPH1, DDA1, IL17B, SLC37A4, ATG16L2, CACNA1A, CUL9, MAGT1, PHAX, WDR20, XPO4, SIX3, CNTN1, TEP1, FAAH, NACC1, INPP4A, PRKRA, ETF1, ERN2, N4BP1, JOSD1, NUB1, NUTF2,
JADE2, TENT4A, SELENOP, ADCY5, FOXP4, ULK3, FLVCR2, HTR2A, ZNF263, TNRC6B, TRIM69, MYT1, RPS27L, FCRL6, RAB8A, FUT3, FSTL3, RPAP3, CACNA1G, H2AC6, EXOSC10, AKR7A2, RNF125, NASP, ITM2A,
PTPN4, FEM1B, ABCA6, UBE2H, AJUBA, POMP, NR1D2, PRUNE2, SLC4A4, SLC31A2, ACADVL, LGALS7, CRYAB, LGALS7B, TXNRD3, FERMT2, SH3BGRL, EIF2S2, RPL35, SFXN3, COPRS, CACNA1D, CYB5B, ZNF609, SUDS3,
MPIG6B, CHST11, PPIC, SLC11A1, HILPDA, MORC3, CACYBP, NDUFA9, ADH1B, ZCCHC8, UCK1, RRBP1, SDCBP2, ACER3, KDSR, RHEBL1, RDH10, GIMAP6, CLNS1A, WBP1L, TTF1, GHRH, DGKH, ZNF692, RPL27A,
CETN2, HOXC5, ATP5PF, SSB, MYADM, CMTM5, LPAR2, EPHX2, PON2, FGFRL1, AK6, PLPP3, HEMK2, ACTC1, AKIRIN2, AMPD1, WSB1, RPL22L1, STRAP, RAB5B, SARM1, SLC43A3, LAPTM5, KLF14, TRIM63,
TIFA, ADCY8, PSMD11, FGF11, SPINT2, NMNAT1, CDC42BPA, HSD11B2, RFX2, ZNF382, FLG2, INTS6, DEGS1, DEFB103A, RPL36A, CDC50A, H4C3, ZNF300, HNRNPA3, NUDC, EGR4, CMTM4, FFAR2, VGLL4, RBPJL,
CNBP, OXA1L, PUS1, MMP24, SLC6A2, PARP6, ZC3H7B, LIAS, GSTA4, ITGA11, PLOD2, LOXL1, NELFB, ZBTB24, B3GNT3, LACC1, PELI2, ADD1, TRIM6-TRIM34, SKI, CFAP20, PRXL2A, B4GALNT1, EEF1G, S100A7,
ST14, AP3B1, LAMA3, GOLM1, SOHLH1, IDI1, EMX1, DHPS, SP6, WNT8A, FOXR1, GJB1, TCHH, KLF11, OR51E2, ADAM15, GRM1, NCK2, ACOD1, ATP6V0A2, KEL, PRKG2, CCNY, TPM2, TUBB2B,
AHNAK2, AEBP1, RPL9, ZNF2, TUBB4A, TOLLIP, APOBEC4, DPP3, PLD1, THAP1, TADA2B, GLRX5, BANF2, MFAP5, SLC15A2, TRIM65, RBMS1, CLEC4D, TPR, ISCU, SYT1, ADSL, ADCY1, KCTD12, DRD1,
PTGIR, CSTB, EYA4, DYRK4, RNF38, MPP2, PRPF31, ARHGEF4, PSME4, PILRB, TBC1D7, TPP2, ANO6, CCN6, CHMP5, SLC25A38, DHX37, NBEAL2, NR2C1, BACE2, SECTM1, TMLHE, SLC38A9, KRT6A, FXN,
ARL2BP, SALL3, STT3A, ZNF703, AQR, CACNA1E, ZNF667, ZFP57, PARP8, F5, HSD11B1, USP19, TICRR, COPS3, HOOK3, IL17C, LEMD3, CTNNAL1, GIMAP7, GSTM5, COG6, SEM1, PSMB1, MLYCD, RPS4Y1,
HLA-DOB, PLXND1, GRIK2, KIF1B, PRG2, NMNAT2, RNF41, CYP3A7, SMCHD1, CTSA, GPR68, VSTM1, KIF3A, ATP6V0C, CDK15, GIMAP4, TRMT61A, KLF17, SYNJ1, POLR2G, CAPZA2, EMP2, HSPA1L, ZNF532, PFAS,
SIAE, HNRNPH3, TRPC4, TRH, ATP6AP1, ADCY6, TRIM4, DCTN1, WDR1, ALDH3B1, SLCO2A1, ARHGAP20, GNG5, GNB2, NDUFS3, RAB11FIP1, H4C14, MARCO, SPATS2L, UBR2, PER1, SLC6A3, FLG, REG3G, ASRGL1,
SIM1, RIPK4, H3C8, LYAR, DEFA1B, CTSZ, ACSM1, ECT2L, PALLD, USP17L25, AKIP1, BCL7B, MYO5B, VPS25, SHBG, PAX4, SLC5A2, RETREG1, H3C7, SCHIP1, FBXO10, CDCA2, HMHB1, SLC6A14, HPN,
STAM2, SIX6, AGL, BHMT, RAPGEF2, LDLRAD4, PIK3R6, GATM, DBH, GLIS1, TRAF3IP2, HADHA, BICC1, NBEA, ST3GAL2, THBS4, MACROD2, NUP107, KANK1, NEU4, NUDT2, TREX1, LILRA1, TXLNA, PDZK1IP1,
DUSP9, F2RL1, WIZ, RAB25, SCARA3, RAB44, ZNF254, CEACAM3, NLRP14, KCNA1, PSMA2, ECHS1, TLK2, SENP8, SS18, PDIA4, TSGA10, ATP6AP2, SYNJ2, CLDN2, ANKRD28, RBM14-RBM4, RRP8, CSNK1G2, MGST1,
NEU3, LARS2, SGPP1, MAPRE1, ATP2B4, ARL2, TCIRG1, KCNK9, PLXNA2, RASSF7, PPP2R3B, SRP9, MYO18B, EPHA6, PDE8A, MED4, PROM2, ABCA7, NEB, SUPT3H, MEGF10, ABRAXAS1, MAT1A, FAM50A, APOH,
NUP43, GALC, UBE2Q1, RPL36, ARL17A, PDC, EMSY, DNPH1, DBR1, F2RL3, PHLDA2, DDX39A, SKIDA1, RAD23A, MGP, CCL4L2, SLC29A3, TGM1, MMP19, JAM2, VAMP4, RAB14, HCFC2, IQCJ-SCHIP1, TRPM3,
UBR4, RHOV, GAD2, IL17RC, SRP14, QPRT, RPL18, RPL21, CEP192, DLG2, SORD, EXOC7, CYBRD1, GNG11, RABGAP1L, STAU2, PPP2R2B, MT3, NARS1, MOB1A, GTSE1, NCAPH, SPOCK1, SWT1, HTATSF1,
TARS1, PENK, STAMBPL1, APLF, GAK, MAPRE3, TKFC, DOCK10, DHX8, SUPT20H, CDO1, CCNI, TFCP2, ATP1A3, PLEKHB1, GIMAP5, VPS11, XAGE1A, IL25, MAT2B, HGFAC, ASAH2, BIN2, RNF146, HRG,
GLIS3, BTAF1, RASAL2, LAMA5, TRAIP, BABAM1, DGAT1, ANGPTL3, SOX30, IER5, NCAPD2, TRIM58, PAPPA, TRPM1, DNAH9, CYGB, SNX9, MEX3B, GBP5, GNA14, SMYD4, CHD1L, VEZF1, FUCA1, PHKA2,
TAAR1, ABCB9, HERC1, TAF6, LPXN, POLG, RHOD, PRDM8, EPHX3, SOX14, NELL2, KLK1, NHLH1, SAGE1, KRT37, KCTD5, TOR1A, ATP1B3, TOP3B, ZNF24, MSMO1, BUD31, AARS1, MAPKBP1, LAYN,
MORC2, ZNFX1, SASS6, ACKR5, ROBO3, ARAP1, RBM47, GDF3, H2AB1, VNN2, EDN3, TP53INP2, CA6, SLC30A1, THAP11, CDK5RAP2, RRAGD, TOX4, COX5A, MED12L, TRA2A, CCDC12, ORC5, LLGL2, SETD4,
LYPLA1, NPRL2, ADSS2, KRTAP1-3, CST7, SKAP1, ZNF827, EIF3M, GALNT1, RAB1A, IGSF8, ABTB1, CYP2C18, NEK9, CAST, AMACR, TIPIN, CNTNAP2, SNRPE, MAP1LC3C, FBXL14, B4GALNT2, SLC29A4, ANGPTL5, GRPR,
CDK17, S100A2, YKT6, PPFIA1, PLIN3, CISD2, DSTN, SPIC, USE1, SMIM24, VAPB, PABPC1L, DBN1, SLC43A1, ACTR2, SACK1D, NPM3, RHOBTB1, SUPT4H1, ADORA1, EIF3F, SLC2A14, ARHGAP9, SLC45A2, H1-6,
H3C14, SRSF12, CDH18, NUP160, LRRC3B, RARRES1, KANSL2, NRXN1, SEC13, ZFY, HMGCL, PGC, OTUD1, MAP3K20, EDC3, RSL1D1, CLCF1, GNAI1, DHCR7, TAF1A, FBH1, LHX4, YRDC, HSPA14, GPR18,
UPF3B, RPL37, CCT5, DPEP1, ALDH4A1, TMPRSS11D, MED13L, ABCA8, GUCY1A1, MCAT, FCN3, MAST2, DHX16, LPAR5, EPPK1, BCL7C, UCP3, PDIA5, FGD5, TFF2, PLAAT3, UBE2Q2, ZW10, RND1, DACT2,
WDR76, ZFP37, SDC2, UBASH3A, RNF135, PCGF3, ASPSCR1, CYTIP, CYB5R2, PKNOX2, CLEC3B, TACR2, AGAP2, CYS1, PAGR1, ARHGAP22, LPAR3, PRIMA1, SFXN1, UGP2, BNIP2, PSMA6, ZBTB18, THOC5, PPP2CB,
SORBS2, CLINT1, CAMK2D, ZNRF1, HECW1, YME1L1, GSX2, ST3GAL3, NCBP3, PTPN23, MUC17, TOMM22, SNX5, TAOK3, RERE, NEURL3, USP9Y, ZNF331, HS3ST2, PRDM15, STX3, SFTPB, CCT3, INSM2, ADHFE1,
P3H1, TGOLN2, CNMD, TMEFF2, VPS29, H2BC10, SCMH1, STMN2, BORCS5, CTSW, TAGLN3, CELSR2, CHRDL1, SNAP29, LILRB5, COX6B1, PDE1A, TRIM38, MYH7, SUCLG1, TEAD3, RIMS2, DNAJB4, NFX1, DHRS9,
KTN1, SLC5A1, ABCC9, SH3PXD2A, VPS33B, TSPAN5, DPP6, OTUD3, ZNF410, DCD, BLOC1S1, GDPD3, ACAA2, TRMT10C, PARP12, TIAM2, GLYAT, SNRPF, CNOT8, THOC1, CCKBR, NUP85, CYP2J2, MED6, ATOH7,
ZNF587, VPS4B, FBXW10, AMOTL2, CKLF, SMOX, GREM2, UXT, ARL17B, MBD3, MYO6, H4C13, LHX3, CST6, HAUS1, DTX3L, FBLN2, CAPNS1, NDRG4, PTPRN2, CDC42BPB, CNP, ZNF304, RBM22, COL6A2,
LAMP3, STK38, CALN1, ATP11A, COL7A1, HABP4, SRSF8, PTPRN, STARD3, LMTK1, H3C10, LRAT, PRDM4, ABHD17A, HECW2, ZNF296, NDUFB9, WNT8B, TRMT61B, SMOC2, OPCML, H4C5, PITPNC1, LRRC15, UBE3C,
POU3F1, NLRP2, AMPD3, KLHL24, RNPS1, EIF2A, TRIM6, KLC1, CAMSAP1, MESP1, OCIAD1, ATXN2, SASH1, GRK3, H4C2, EVI2A, CCP110, SERPINB3, PKIA, PREP, ANXA8L1, NEUROD2, CIRBP, SLC22A7, SCN10A,
PHF12, SERPINB4, GP5, NRG2, PVALB, SSTR1, NRTN, ADAMTS2, GBP4, KAT14, ADCY3, UGDH, PTTG1IP, SHOX2, USPL1, PLXNA1, CPSF4, COX17, MBTPS2, NAB1, ORC6, BLCAP, ALDOB, ACTN2, TSR1,
RMDN3, KIF3B, S100A16, MAP4K5, MED28, RHOXF2, SEMA3E, FBXO22, TNP1, NMT2, TNXB, PRRX2, SPON2, ABCG5, UBE2W, MID1, LZTS2, FASTKD1, PARVA, H4C1, RNF115, DNAJB8, NFRKB, TRIM40, PFDN5,
ARRDC1, CYP26C1, DTX2, NUP35, SAMD4A, CTSH, ATAD1, WDFY4, PAOX, OXTR, AZGP1, MAGEA6, TBX20, OSCAR, PRM3, PRM2, SWAP70, RFX7, KRT13, DCSTAMP, MUC6, VPS45, GOLGB1, PNN, SHC2,
ACTL6B, PLAAT1, LMX1A, TIPE2, GEMIN5, COL12A1, NXN, ST8SIA2, CCT2, SRM, DNAJC7, HAPLN1, METTL8, ADORA2B, RPL28, GCNA, NDEL1, UBE2G2, ANKRD6, HARS2, PSMA5, POLR1D, PARD6B, DNER, KNDC1,
NDUFS8, NLN, GINS3, PPP2R2C, CASTOR1, H3C4, ENDOV, PIN4, OLFML2A, SBF2, GNRHR, USP29, SRCIN1, SLC35F2, RHOT2, CEP170, RASEF, CSTF1, SLC25A28, ALDH8A1, RNF138, TACC2, EHD3, ACOT1, PCBP3,
RPL10A, ANKRD52, SERP2, CAGE1, CTDSP2, GRM5, YY2, DOCK3, RNF213, CHORDC1, MIEF1, AMIGO2, CSTF3, WEE2, SLAMF8, ALDOC, ATF6B, SERPIND1, RBP4, ST8SIA6, KRT75, PFDN4, CHTF18, EPN1, LTBP3,
OR6C3, SYVN1, PLCE1, CHML, SNAP25, BYSL, CREBRF, ABR, USP49, PUS10, CLEC1A, GTF2H2, MUC13, NUFIP1, TWF1, EIF3J, ANKRD11, SLC39A7, COBL, DNM3, REXO2, POLR2C, AIMP1, ACER2, PANK1,
CKMT1A, RNF123, NCAPG2, GALNT11, MSL3, ORMDL3, MCMBP, GJB2, VPS18, KHDRBS3, MAP3K6, PTGFRN, LDHAL6B, DEDD2, SPANXA1, ERCC8, PRPF3, PAFAH1B2, DCTPP1, TUSC1, FOXB1, SNX4, ZRANB2, TBX4, PPP2R2D,
ZNF79, KIF18A, FGFBP1, BTBD1, UBAC1, SCNN1A, GIT2, PPP4R1, SP8, STK39, SCN9A, FNIP1, KIF20B, PCDH1, PACS2, C11orf21, BCAN, C8A, FBXL20, TP53I11, UBQLN2, HTR2C, PSMA8, PLA2G15, LARP4B,
USP21, STK40, HRH4, PEPD, RANBP9, GMPR, FKBP10, IL36RN, VPS39, PNISR, RTN4, URM1, KLRC4, ANGPT4, PABPC5, SLC1A1, CARMIL2, NAT1, PAIP2, PRDM11, ITGB3BP, WTIP, AKAP4, TAF1C, IFIT1B,
SNCAIP, ANKRD36, KCNH8, CD302, GPD2, HAS1, VTA1, REG4, LY6K, MELTF, MYLIP, ADM2, VASH2, NINJ1, APLP2, CAPN3, UBE2J1, LRRK1, UBE2G1, POLR3G, ZBTB5, ERI1, INTS13, EDF1, ACADL,
TENM4, SFTPD, PACS1, EEFSEC, CEP290, ZDHHC7, PKP1, NDST1, QTRT1, GDF5, PHF20L1, ELOA2, VGF, VNN1, ADGRA1, PSMD8, POLE3, NLRX1, MSC, P2RY4, NXF2B, ANAPC5, MXRA7, SPANXA2, EXOSC2,
SLC6A8, TUBE1, SCARA5, HIVEP1, RPL18A, ATP6V0D2, NRG3, DBNL, CROT, OSR2, COL4A3, INO80C, UQCC1, CTU1, STX19, GLP1R, ADGRG7, BICRAL, DOCK9, COPS2, COMP, PRIM1, FADS2, SVIL, YOD1,
TRIAP1, AKAP6, NDUFS7, DAG1, IPMK, B4GALT3, NDC1, ABHD2, ACADM, PRDM10, MAGED1, EBAG9, CSRP1, NUBPL, CMTM8, MAGEA9B, DCLRE1B, THEMIS, ETFA, OSBPL3, STK26, GTF2F1, NAV3, HCAR2, NRBP1,
CHRM2, CASC3, SLC27A1, LHX6, TUBB8, OR51B5, FKBP6, CHMP3, IL20RA, TRIP6, SHOX, MIS18A, ATP2A1, RRP1B, SH3RF1, MYH2, MAN2C1, APPL1, PLOD1, FBXO7, ZMPSTE24, TMPRSS4, IARS1, ALDH6A1, SH3GL2,
CMTR1, RNF103-CHMP3, GCSH, PPP1R9A, IPO11, ZDHHC14, CASP14, NUCKS1, ZNF652, RPL7A, STAMBP, RNASET2, ADNP, ERP29, NPDC1, SPON1, PGBD5, LIMD2, LUC7L3, CRB3, DDX42, ZNF208, RHOBTB2, MASP1, ADGRG5,
H3C1
